Organism: Drosophila melanogaster
Source: Alliance of Genome Resources curated wild-type expression

Genes expressed here (1):
- SERCA (Sarco/endoplasmic reticulum Ca(2+)-ATPase): (adult stage, RNA in situ) PMID:7575407

Further genes annotated to more specific terms (90):
Act79B, Act88F, Actn, Akt, Ald1, ap, Atpalpha, b, babo, betaTub60D, bib, blow, bru1, bt, Bx, Cbp53E, Cf2, CG4239, Coq2, cpb, Cyfip, Cyt-b5-r, DAAM, Dgk, dia,
dsx, ebd1, ewg, fliI, fln, fru, Gapdh1, Gdap1, Gpdh1, GstS1, htl, Itpr, kirre, Klp68D, Lnk, mbc, mbl, Mef2, Mhc, mib2, Mlc1, nerfin-1, neur, nrm, nrv1,
Obsc, Opa1, Pgk, Pglym78, qm, Rbf, Rbfox1, RhoGAP68F, RyR, salm, sals, SCAR, Scp1, sd, sing, sls, sns, ste24a, Strn-Mlck, superdeath, Syt12, TBPH, Tig, Tm1, tmod,
Tpi, TpnC4, TpnC41C, unc-45, up, VAChT, vg, Vha16-1, Vha68-1, whd, wupA, Zasp52, Zasp66, Zasp67, zormin

Structure: somatic muscle cell of mesothorax
Any muscle cell (FBbt:00005074) that is part of some somatic muscle of mesothorax (FBbt:00058880).
Identifier: FBbt:00003359
Synonyms: skeletal muscle cell of mesothorax
Parent terms: is a adult somatic muscle cell of thorax; part of somatic muscle of mesothorax
Child terms with annotated genes: flight muscle cell (90); muscle cell of adult mesothoracic leg muscle (13)
